Organism: Mus musculus
Source: Alliance of Genome Resources disease annotations
Evidence codes: IEA electronic annotation

Associated genes (1):
- Smad6 (SMAD family member 6): implicated via orthology, IEA based on SMAD6 (Hsa)

Disease: craniosynostosis 7
A craniosynostosis characterized by skull deformity and the inability of the skull's growth to keep up with the developing brain that has material basis in a weakly penetrant heterozygous mutation in the SMAD6 gene on chromosome 15q22, typically with the risk allele of a common variant near the BMP2 gene on chromosome 20p12, resulting in potential intracranial pressure elevation.
Identifier: DOID:0060912
Synonyms: craniosynostosis 7, digenic; CRS7; CRS7, DIGENIC
Parent terms: is a digenic disease; is a craniosynostosis
